Set: PMC6547541-13059 2019 1713 MOESM2 ESM.xlsx-Clo DN-Unnamed 35
Species: Homo sapiens
Database: Enrichr library Rummagene signatures
Study: PMC6547541
Set type: gene sets mined from supplementary tables of open-access papers
Resource: https://rummagene.com/

Labelled down (79):
SCAF1, OSBPL7, RAPGEF1, MRPS16, SEMA4G, ZFHX3, GGA3, PTK2B, MTG1, TBCD, TP53I11, NET1, RASL11A, RPS6KB2, POLD1, SLC31A1, PTPA, SEMA4B, TAF8, SYVN1, ORMDL3, SP1, SPAG9, SPRED2, ORC1,
SLC39A7, SCYL1, KLHL18, LANCL2, WIPF2, ZMIZ2, SMPDL3B, NACC1, SETMAR, ZNF609, RPUSD1, ITPKA, RNF144A, SAMHD1, ZNF768, ZNF444, DELE1, MTA2, ZFAND3, NEK3, PPRC1, KHSRP, STIM1, TP53INP1, TRIM8,
NADK, TBC1D13, PDSS2, OTC, TMEM129, SNRPA, FYRD1, NPAS2, RB1CC1, MAPK7, ZBTB16, TRIM62, SBF1, U2AF2, STOX1, TOMM40L, MRTFA, TCERG1, POLR2H, TAF1D, NOP14, POLR2A, NDST1, PARP10, UTP14C,
UTP14A, SHPK, RBPJ, TXNRD2
